TMEM97 (Homo sapiens): relations recorded in MSigDB transcription factor motif sets

TMEM97 has its expression controlled by FOXA1; FOXO4; GATA1; MAF; MYB.